Organism: Mus musculus
Source: Mouse Genome Informatics, Mammalian Phenotype annotations of single-gene genotypes

Genes whose perturbation gives this phenotype (13):
- Ccn3 (cellular communication network factor 3): Ccn3<tm1Cabo>/Ccn3<+> PMID:18289368; Ccn3<tm1Cabo>/Ccn3<tm1Cabo> PMID:18289368
- Des (desmin): Des<tm1Cap>/Des<tm1Cap> PMID:10591032; Des<tm1Cba>/Des<tm1Cba> PMID:8626040; Des<tm1Ltho>/Des<tm1Ltho> PMID:9281443; 2 more
- Dmd (dystrophin, muscular dystrophy): Dmd<mdx>/Dmd<mdx> PMID:26566673
- Dnm1l (dynamin 1-like): Dnm1l<Py>/Dnm1l<+> PMID:20585624
- Galnt3 (polypeptide N-acetylgalactosaminyltransferase 3): Galnt3<tcal>/Galnt3<tcal> PMID:22912827
- Gstz1 (glutathione transferase zeta 1 (maleylacetoacetate isomerase)): Gstz1<tm1Pgb>/Gstz1<tm1Pgb> PMID:15277241
- Mybpc3 (myosin binding protein C, cardiac): Mybpc3<tm1Jse>/Mybpc3<tm1Jse> PMID:10545522; Mybpc3<tm1.1Jse>/Mybpc3<tm1.1Jse> PMID:10545522
- Myh6 (myosin, heavy polypeptide 6, cardiac muscle, alpha): Myh6<tm1Jse>/Myh6<tm1Jse> PMID:9884344
- Myl2 (myosin, light polypeptide 2, regulatory, cardiac, slow): Myl2<tm2.1Chen>/Myl2<tm2.1Chen> PMID:22426213
- Pik3r1 (phosphoinositide-3-kinase regulatory subunit 1): Pik3r1<tm1Dfr>/Pik3r1<tm1Dfr> PMID:11062485
- Scg5 (secretogranin V): Scg5<tm1Led>/Scg5<tm1Led> PMID:12021197
- Sgcd (sarcoglycan, delta (dystrophin-associated glycoprotein)): Sgcd<tm1Kcam>/Sgcd<tm1Kcam> PMID:10481911
- Slc2a4 (solute carrier family 2 (facilitated glucose transporter), member 4): Slc2a4<tm1Mch>/Slc2a4<+> PMID:9334720

Further genes annotated to more specific terms (2):
Abcc6, Mmp9

Phenotype: dystrophic cardiac calcinosis
a condition characterized by the localized deposition of calcium salts in the heart; often occurring in association with inflammation or atherosclerotic lesions and other pathological states
Identifier: MP:0002837
Synonyms: calcified heart; dystrophic cardiac cutis; heart calcification
Parent terms: is a abnormal heart morphology
Child terms with annotated genes: decreased susceptibility to dystrophic cardiac calcinosis (1); increased susceptibility to dystrophic cardiac calcinosis (2); calcified myocardium (1)
